positive regulation of synaptic vesicle recycling
Homo sapiens, Gene Ontology annotations

Any process that activates or increases the frequency, rate or extent of synaptic vesicle recycling.

Identifier: GO:1903423
Synonyms: up regulation of synaptic vesicle recycling; up-regulation of synaptic vesicle recycling; upregulation of synaptic vesicle recycling
Parent terms: is a positive regulation of transport; is a regulation of synaptic vesicle recycling
Regulates: positively regulates synaptic vesicle recycling
Child terms with annotated genes: positive regulation of synaptic vesicle endocytosis (6)
Aspect: biological process
Evidence codes: IBA biological aspect of ancestor; IEA electronic annotation; ISS sequence or structural similarity

Genes annotated directly (1):
- PLAA (phospholipase A2 activating protein): involved in, ISS; IBA; IEA

Further genes annotated to more specific terms (6):
ABCA13, AP2M1, LRRK2, NLGN1, PPP3CC, TOR1A
